# plasma lipoprotein particle oxidation

Organism: Mus musculus
Source: Gene Ontology annotations
Aspect: biological process
Evidence codes: IEA electronic annotation; ISO sequence orthology

The modification of a lipid or protein within a plasma lipoprotein particle by oxidation of the lipid or one or more amino acids.

Genes annotated directly (1):
- Pla2g7 (phospholipase A2, group VII (platelet-activating factor acetylhydrolase, plasma)): involved in, IEA; ISO

Identifier: GO:0034441
Parent terms: is a plasma lipoprotein particle remodeling
